Compounds and their targets, Probes & Drugs
Organism: Homo sapiens

PD241841: P2RX7 (biochemical pActivity 7.4)
PD242187: P2RX7 (biochemical pActivity 7.4)
PD242331: P2RX7 (biochemical pActivity 7.4)
PD242400: P2RX7 (biochemical pActivity 7.4)
PD242441: P2RX7 (biochemical pActivity 7.4)
PD241244: P2RX7 (biochemical pActivity 7.5)
PD241414: P2RX7 (biochemical pActivity 7.5)
PD241448: P2RX7 (biochemical pActivity 7.5)
PD241598: P2RX7 (biochemical pActivity 7.5)
PD241606: P2RX7 (biochemical pActivity 7.5)
PD241619: P2RX7 (biochemical pActivity 7.5)
PD241704: P2RX7 (biochemical pActivity 7.5)
PD241742: P2RX7 (biochemical pActivity 7.5)
PD241826: P2RX7 (biochemical pActivity 7.5)
PD241827: P2RX7 (biochemical pActivity 7.5)
PD241968: P2RX7 (biochemical pActivity 7.5)
PD242440: P2RX7 (biochemical pActivity 7.5)
PD242799: P2RX7 (biochemical pActivity 7.5)
PD243010: P2RX7 (biochemical pActivity 7.5)
PD128611: P2RX7 (biochemical pActivity 7.5; cellular pActivity 7.74)
PD241451: P2RX7 (biochemical pActivity 7.6)
PD241465: P2RX7 (biochemical pActivity 7.6)
PD241490: P2RX7 (biochemical pActivity 7.6)
PD241510: P2RX7 (biochemical pActivity 7.6)
PD241997: P2RX7 (biochemical pActivity 7.6)
PD242735: P2RX7 (biochemical pActivity 7.6)
PD242758: P2RX7 (biochemical pActivity 7.6)
PD242900: P2RX7 (biochemical pActivity 7.6)
Antimalarial agent 14: P2RX7 (biochemical pActivity 7.64; cellular pActivity 7.65)
PD241238: P2RX7 (biochemical pActivity 7.7)
PD241312: P2RX7 (biochemical pActivity 7.7)
PD241401: P2RX7 (biochemical pActivity 7.7)
PD242877: P2RX7 (biochemical pActivity 7.7)
Thiazole derivative 5: P2RX7 (biochemical pActivity 7.76; cellular pActivity 7.76)
PD216731: P2RX7 (biochemical pActivity 7.8)
PD241280: P2RX7 (biochemical pActivity 7.8)
PD241503: P2RX7 (biochemical pActivity 7.8)
PD242723: P2RX7 (biochemical pActivity 7.8)
PD242010: P2RX7 (biochemical pActivity 7.89; cellular pActivity 7.89)
PD242318: P2RX7 (biochemical pActivity 7.8; cellular pActivity 7.8)
